Organism: Homo sapiens
Source: CellMarker 2.0
Tissue: Auditory cortex
Condition: normal

Marker genes (1):
- AQP4 (aquaporin 4): experiment (PMID 32404418)

Cell type: Astrocyte, Auditory cortex
Cell Ontology: CL:0000127
Papers: Single-nucleus RNA sequencing of mouse auditory cortex reveals critical period triggers and brakes. Proceedings of the National Academy of Sciences of the United States of America 2020 (PMID 32404418)
